Organism: Homo sapiens
Source: Rat Genome Database disease ontology annotations
Evidence codes: EXP inferred from experiment; IAGP association of genotype and phenotype

Genes annotated directly (2):
- INSR (insulin receptor): EXP from CTD; IAGP from ClinVar; IAGP from OMIM; 5 more
- LMNA (lamin A/C): IAGP from ClinVar PMID:15919811

Disease: Insulin-Resistant Diabetes Mellitus, with Acanthosis Nigricans
Identifier: DOID:9001751
Synonyms: Diabetes Mellitus, Insulin-Resistant, with Acanthosis Nigricans, Type A; INSULIN RECEPTOR, DEFECT IN, WITH INSULIN-RESISTANT DIABETES MELLITUS AND ACANTHOSIS NIGRICANS; Insulin Receptor Defect with Insulin-Resistant Diabetes Mellitus and Acanthosis Nigricans; INSULIN-RESISTANT DIABETES MELLITUS AND ACANTHOSIS NIGRICANS; IRAN, Type A
Parent terms: is a acanthosis nigricans; is a Insulin Resistance; is a diabetes mellitus
